Disease: hypotonia, infantile, with psychomotor retardation and characteristic facies 3
Species: Homo sapiens
Database: GenCC gene-disease validity submissions
Identifier: MONDO:0014823

Genes (1):
- TBCK (TBC1 domain containing kinase): strong (autosomal recessive, Labcorp Genetics (formerly Invitae)) PMID:27040692 PMID:30103036; strong (autosomal recessive, PanelApp Australia) PMID:27040691 PMID:27040692; definitive (autosomal recessive, G2P) PMID:27040691 PMID:27040692; supportive (autosomal recessive, Orphanet) PMID:18541960 PMID:27040691
